# negative regulation of fermentation (GO:1901003)

Organism: Mus musculus
Source: miEAA, GO Annotations indirect mature

microRNAs (10):
- mmu-miR-329-3p
- mmu-miR-362-3p
- mmu-miR-377-3p
- mmu-miR-466f-3p
- mmu-miR-466q
- mmu-miR-467f
- mmu-miR-6393
- mmu-miR-669c-3p
- mmu-miR-672-3p
- mmu-miR-702-3p
